decreased gonadotroph cell number
Mus musculus, Mouse Genome Informatics, Mammalian Phenotype annotations of single-gene genotypes

reduced number of the anterior pituitary cells that can produce both follicle stimulating hormone (FSH) and luteinizing hormone (LH)

Identifier: MP:0008335
Synonyms: decreased gonadotrope number; decreased gonadotrophic hormone secreting cell number; decreased LH-secreting cell number; gonadotroph cell hypoplasia; gonadotroph hypoplasia; reduced gonadotrope number
Parent terms: is a abnormal gonadotroph morphology
Child terms with annotated genes: absent gonadotrophs (1)

Genes whose perturbation gives this phenotype (10):
- Lhx3 (LIM homeobox protein 3): Lhx3<tm1Lmgd>/Lhx3<tm1Lmgd> PMID:8638120; Lhx3<tm1.1Sjr>/Lhx3<tm1.1Sjr> PMID:21149718
- Wnt4 (WNT family member 4): Wnt4<tm1Amc>/Wnt4<tm1Amc> PMID:9620855
- Pitx1 (paired-like homeodomain transcription factor 1): Pitx1<tm1Rsd>/Pitx1<tm1Rsd> PMID:10049363
- Otx2 (orthodenticle homeobox 2): Otx2<tm1Pas>/Otx2<+> PMID:23811236
- Smpd3 (sphingomyelin phosphodiesterase 3, neutral): Smpd3<tm1Wst>/Smpd3<tm1Wst> PMID:15764706
- Lhx4 (LIM homeobox protein 4): Lhx4<tm1Ssp>/Lhx4<tm1Ssp> PMID:12183375
- Nsmf (NMDA receptor synaptonuclear signaling and neuronal migration factor): Nsmf<tm1a(KOMP)Wtsi>/Nsmf<tm1a(KOMP)Wtsi> PMID:25731822
- Nr5a1 (nuclear receptor subfamily 5, group A, member 1): Nr5a1<tm1Enl>/Nr5a1<tm1Enl> PMID:8563022
- Drd2 (dopamine receptor D2): Drd2<tm1Low>/Drd2<tm1Low> PMID:9247267
- Irs2 (insulin receptor substrate 2): Irs2<tm1Mfw>/Irs2<tm1Mfw> PMID:11014193

Further genes annotated to more specific terms (1):
- Pitx2 (paired-like homeodomain transcription factor 2)
